Organism: Mus musculus
Source: miEAA, miRTarBase mature

microRNAs (2):
mmu-miR-340-5p, mmu-miR-140-5p

microRNA set: Kcnk2
